antigen processing and presentation of peptide antigen via MHC class II (GO:0002495)
Mus musculus, miEAA, GO Annotations indirect mature

microRNAs (9):
- mmu-miR-136-5p
- mmu-miR-3470a
- mmu-miR-223-3p
- mmu-miR-9-5p
- mmu-miR-324-3p
- mmu-miR-677-5p
- mmu-miR-224-5p
- mmu-miR-3065-5p
- mmu-miR-17-5p
